Organism: Macaca mulatta
Source: Gene Ontology annotations
Aspect: biological process
Evidence codes: IEA electronic annotation

Genes annotated directly: involved in, IEA (4):
DGKH, PITPNM1, PITPNM2, PLCH2

GO term: positive regulation of 1-phosphatidyl-1D-myo-inositol 4,5-bisphosphate biosynthetic process
Any process that activates or increases the frequency, rate or extent of 1-phosphatidyl-1D-myo-inositol 4,5-bisphosphate biosynthetic process.
Identifier: GO:1902648
Synonyms: positive regulation of 1-phosphatidyl-1D-myo-inositol 4,5-bisphosphate anabolism; positive regulation of 1-phosphatidyl-1D-myo-inositol 4,5-bisphosphate biosynthesis; positive regulation of 1-phosphatidyl-1D-myo-inositol 4,5-bisphosphate formation; positive regulation of 1-phosphatidyl-1D-myo-inositol 4,5-bisphosphate synthesis; up regulation of 1-phosphatidyl-1D-myo-inositol 4,5-bisphosphate anabolism; up regulation of 1-phosphatidyl-1D-myo-inositol 4,5-bisphosphate biosynthesis
Parent terms: is a positive regulation of phospholipid biosynthetic process; is a regulation of 1-phosphatidyl-1D-myo-inositol 4,5-bisphosphate biosynthetic process
Regulates: positively regulates 1-phosphatidyl-1D-myo-inositol 4,5-bisphosphate biosynthetic process
